HS821T
Homo sapiens, Harmonizome dataset CCLE Cell Line Gene Mutation Profiles

disease: giant cell sarcoma (Cell Line Ontology, CLO_0004139)

Set type: cell line
Association: gene-cell line associations by mutation of gene in cell line
Measurement: gene mutation by hybrid capture sequencing

Genes (99):
- AAK1 (AP2 associated kinase 1)
- ABL1 (ABL proto-oncogene 1, non-receptor tyrosine kinase)
- ADAM17 (ADAM metallopeptidase domain 17)
- ADAM28 (ADAM metallopeptidase domain 28)
- ADGRG4 (adhesion G protein-coupled receptor G4)
- AKAP12 (A-kinase anchoring protein 12)
- AKAP9 (A-kinase anchoring protein 9)
- ALPK2 (alpha kinase 2)
- ALPK3 (alpha kinase 3)
- ATP11A (ATPase phospholipid transporting 11A)
- BCL11A (BCL11 transcription factor A)
- BCR (BCR activator of RhoGEF and GTPase)
- BTG1 (BTG anti-proliferation factor 1)
- CAMK2A (calcium/calmodulin dependent protein kinase II alpha)
- CARD10 (caspase recruitment domain family member 10)
- CBFA2T3 (CBFA2/RUNX1 partner transcriptional co-repressor 3)
- CDK11B (cyclin dependent kinase 11B)
- CHD5 (chromodomain helicase DNA binding protein 5)
- CLTCL1 (clathrin heavy chain like 1)
- CREB3L2 (cAMP responsive element binding protein 3 like 2)
- CXCL12 (C-X-C motif chemokine ligand 12)
- CYP27B1 (cytochrome P450 family 27 subfamily B member 1)
- DAPK2 (death associated protein kinase 2)
- DIP2C (DIP2 acetate--CoA ligase C (putative))
- DOCK3 (dedicator of cytokinesis 3)
- DYRK1A (dual specificity tyrosine phosphorylation regulated kinase 1A)
- ECM1 (extracellular matrix protein 1)
- EP300 (EP300 lysine acetyltransferase)
- EPHA5 (EPH receptor A5)
- EPHA6 (EPH receptor A6)
- EPHB6 (EPH receptor B6)
- ETV1 (ETS variant transcription factor 1)
- EXT1 (exostosin glycosyltransferase 1)
- FGFR3 (fibroblast growth factor receptor 3)
- FGFR4 (fibroblast growth factor receptor 4)
- FLI1 (Fli-1 proto-oncogene, ETS transcription factor)
- FN1 (fibronectin 1)
- FOXP1 (forkhead box P1)
- GRIA3 (glutamate ionotropic receptor AMPA type subunit 3)
- GRIN2B (glutamate ionotropic receptor NMDA type subunit 2B)
- GRK7 (G protein-coupled receptor kinase 7)
- GUCY2C (guanylate cyclase 2C)
- HIPK4 (homeodomain interacting protein kinase 4)
- HNF1A (HNF1 homeobox A)
- HSP90B1 (heat shock protein 90 beta family member 1)
- ILK (integrin linked kinase)
- INPP5D (inositol polyphosphate-5-phosphatase D)
- IRAK2 (interleukin 1 receptor associated kinase 2)
- ITGB1 (integrin subunit beta 1)
- ITPR2 (inositol 1,4,5-trisphosphate receptor type 2)
- KAT6B (lysine acetyltransferase 6B)
- KCTD14 (potassium channel tetramerization domain containing 14)
- KLK7 (kallikrein related peptidase 7)
- MAML1 (mastermind like transcriptional coactivator 1)
- MAML3 (mastermind like transcriptional coactivator 3)
- MAP3K11 (mitogen-activated protein kinase kinase kinase 11)
- MAP3K14 (mitogen-activated protein kinase kinase kinase 14)
- MAP3K21 (mitogen-activated protein kinase kinase kinase 21)
- MAPK4 (mitogen-activated protein kinase 4)
- MCM3AP-AS1 (MCM3AP antisense RNA 1)
- MECOM (MDS1 and EVI1 complex locus)
- MLLT3 (MLLT3 super elongation complex subunit)
- MSH3 (mutS homolog 3)
- N4BP2 (NEDD4 binding protein 2)
- NCAM1 (neural cell adhesion molecule 1)
- NEK10 (NIMA related kinase 10)
- NEK3 (NIMA related kinase 3)
- NFKBIA (NFKB inhibitor alpha)
- NIPBL (NIPBL cohesin loading factor)
- NOTCH4 (notch receptor 4)
- NR1H2 (nuclear receptor subfamily 1 group H member 2)
- PAX3 (paired box 3)
- PDE4DIP (phosphodiesterase 4D interacting protein)
- PDK4 (pyruvate dehydrogenase kinase 4)
- PDZRN4 (PDZ domain containing ring finger 4)
- PGR (progesterone receptor)
- PIK3C2G (phosphatidylinositol-4-phosphate 3-kinase catalytic subunit type 2 gamma)
- PIK3R1 (phosphoinositide-3-kinase regulatory subunit 1)
- PRKCA (protein kinase C alpha)
- PRKDC (protein kinase, DNA-activated, catalytic subunit)
- PRKG1 (protein kinase cGMP-dependent 1)
- PTK6 (protein tyrosine kinase 6)
- PTPN22 (protein tyrosine phosphatase non-receptor type 22)
- RECQL4 (RecQ like helicase 4)
- RGL1 (ral guanine nucleotide dissociation stimulator like 1)
- ROR2 (ROR family WNT receptor 2)
- STK25 (serine/threonine kinase 25)
- TCF21 (transcription factor 21)
- TEC (tec protein tyrosine kinase)
- TLE1 (TLE family member 1, transcriptional corepressor)
- TLK1 (tousled like kinase 1)
- TMEM123 (transmembrane protein 123)
- TNKS2 (tankyrase 2)
- TP63 (tumor protein p63)
- TRPS1 (transcriptional repressor GATA binding 1)
- TTN (titin)
- VEGFC (vascular endothelial growth factor C)
- WNK4 (WNK lysine deficient protein kinase 4)
- ZNF331 (zinc finger protein 331)
